Organism: Homo sapiens
Source: Human Phenotype Ontology gene annotations

Genes with this phenotype in their diseases (3):
- LRP5 (LDL receptor related protein 5): Osteoporosis-pseudoglioma syndrome (ORPHA:2788, very rare)
- KISS1R (KISS1 receptor): central precocious puberty 1 (OMIM:176400)
- CYP11B1 (cytochrome P450 family 11 subfamily B member 1): Congenital adrenal hyperplasia due to 11-beta-hydroxylase deficiency (ORPHA:90795, frequent)

Phenotype: Isosexual precocious puberty
Identifier: HP:0008236
Parent terms: is a Precocious puberty
